Organism: Xenopus tropicalis
Source: Gene Ontology annotations
Aspect: biological process
Evidence codes: IEA electronic annotation

Genes annotated directly (2):
- amt (aminomethyltransferase): acts upstream of or within, IEA
- gldc: acts upstream of or within, IEA

Further genes annotated to more specific terms (3):
sardh dmgdh gcsh

GO term: glycine catabolic process
The chemical reactions and pathways resulting in the breakdown of glycine.
Identifier: GO:0006546
Synonyms: glycine breakdown; glycine catabolism; glycine degradation
Parent terms: is a glycine metabolic process; is a amino acid catabolic process; is a proteinogenic amino acid catabolic process
Child terms with annotated genes: glycine decarboxylation via glycine cleavage system (5)
